Organism: Macaca mulatta
Source: Gene Ontology annotations
Aspect: biological process
Evidence codes: IBA biological aspect of ancestor; IEA electronic annotation

Genes annotated directly (1):
- HELB (DNA helicase B): involved in, IBA; IEA

GO term: regulation of DNA double-strand break processing
Any process that modulates the frequency, rate or extent of DNA double-strand break processing.
Identifier: GO:1903775
Parent terms: is a regulation of DNA metabolic process
Regulates: regulates DNA double-strand break processing
